# glial

Organism: Homo sapiens
Source: Harmonizome dataset GeneRIF Biological Term Annotations
Set type: biological term
Association: gene-biological term associations from literature-supported statements describing functions of genes
Measurement: association by literature curation

Genes (212):
A1BG, ABCA1, ABCC4, ABCG2, ADCYAP1, ADGRE5, AGTR1, AGTR2, AHSG, ALDH7A1, APOD, APOE, APP, AQP4, ATN1, ATP6V0C, AXIN1, BDNF, BRAF, CALCRL, CAPNS2, CASR, CCL2, CCND1, CD14,
CITED4, CNDP1, CNR1, CNTF, COMT, CRX, CRYAB, CST3, CXCL12, CXCL16, CXCR1, CXCR4, CXCR6, CYGB, CYP19A1, CYP27B1, DAG1, DCX, DDIT3, DISC1, DNAAF4, DPYSL2, EGFR, ENO2, EPS15,
ERBB2, FAAH, FABP7, FASLG, FGF3, FGFR1, FGFR2, FLOT1, FOS, FOXD3, FPR2, FUS, GABRA1, GCM2, GDNF, GFAP, GFRA1, GJA1, GJC2, GNAQ, GNRH1, GRIK5, GRK2, GRM1, GRM2,
GRM3, GRM5, GRN, GSN, GSTP1, HEPACAM, HGF, HMOX1, HTR2A, HTT, IDH1, IL1B, IL33, IL6ST, IRF1, JUN, KCND2, KCNJ10, KEAP1, KLF6, LAMC1, LEP, LGALS3, LGI1, LOC646506,
LRP1, LRRK2, MAPK1, MAPK3, MAPT, MARCO, MBP, MEN1, METRN, MIF, MMP13, MMP14, MMP2, MMP9, MT1A, MT3, NEDD8, NES, NFATC3, NFKB1, NGB, NGF, NOG, NOS1, NOTCH1,
NOTCH2, NOTCH3, NPY1R, NTRK3, NUB1, OLIG2, OPHN1, PANX2, PARD6A, PARK7, PARP1, PCM1, PLAC1, PLAT, PLEKHG5, POMT1, PPP1R1B, PRKN, PRND, PRNP, PRSS3, PSEN1, PTBP1, PTEN, PTGS2,
RAB11A, RELA, RELN, RET, RS1, RTN4, RUNX2, S100B, SCN1B, SDC3, SHC3, SLC15A2, SLC16A1, SLC1A1, SLC1A2, SLC1A3, SLC44A1, SLC6A3, SLC6A9, SMARCD3, SMPD1, SNCA, SNCG, SOD1, SOX10,
SOX2, SOX6, SOX8, SOX9, SQSTM1, STAT3, SUMO1, SV2A, TARDBP, TERT, TF, TGFB1, TGFB2, TGM2, TH, TIGAR, TLR3, TNFRSF12A, TP53, TP73, TRIM11, TSPAN12, TSPO, TUBB3, TUBG1,
TWIST1, UTS2R, VCP, VDR, VEGFA, VGF, VIM, WDR11, WT1, YWHAB, ZBED4, ZC3H12A
